Organism: Homo sapiens
Source: Enrichr library DisGeNET
Set type: genes associated with a disease
Resource: https://www.disgenet.org

Genes (18):
LMNA, KRT14, GJA1, LAMA3, COL17A1, MSX1, PRKD1, EFNB1, LAMC2, LAMB3, GJB6, ERCC2, TRPS1, DLX3, ATP6V0A2, SLURP1, HRAS, ITGB4

Gene set: Fragile nails
